# FAS signaling pathway ( CD95 )

Organism: Homo sapiens
Source: PathWhiz, Enrichment Map gene sets

Genes (30):
- DFFA (DNA fragmentation factor subunit alpha)
- PTPN13 (protein tyrosine phosphatase non-receptor type 13)
- ARHGDIB (Rho GDP dissociation inhibitor beta)
- PRKDC (protein kinase, DNA-activated, catalytic subunit)
- CASP8 (caspase 8)
- MAP2K4 (mitogen-activated protein kinase kinase 4)
- PAK1 (p21 (RAC1) activated kinase 1)
- SPTAN1 (spectrin alpha, non-erythrocytic 1)
- LMNB2 (lamin B2)
- LMNA (lamin A/C)
- FAS (Fas cell surface death receptor)
- DAXX (death domain associated protein)
- CASP3 (caspase 3)
- MAPK8 (mitogen-activated protein kinase 8)
- RIPK2 (receptor interacting serine/threonine kinase 2)
- PAK2 (p21 (RAC1) activated kinase 2)
- CASP10 (caspase 10)
- RB1 (RB transcriptional corepressor 1)
- FADD (Fas associated via death domain)
- JUN (Jun proto-oncogene, AP-1 transcription factor subunit)
- CFLAR (CASP8 and FADD like apoptosis regulator)
- PARP1 (poly(ADP-ribose) polymerase 1)
- MAP3K1 (mitogen-activated protein kinase kinase kinase 1)
- CASP6 (caspase 6)
- FASLG (Fas ligand)
- MAP3K7 (mitogen-activated protein kinase kinase kinase 7)
- CASP7 (caspase 7)
- DFFB (DNA fragmentation factor subunit beta)
- LMNB1 (lamin B1)
- FAF1 (Fas associated factor 1)

Identifier: PW070709
